Organism: Mus musculus
Source: miEAA, NPInter mature

microRNAs (1):
- mmu-miR-181b-5p

microRNA set: MEG3
